GO term: regulation of cytokine production involved in inflammatory response
Species: Bos taurus
Database: Gene Ontology annotations
Description: Any process that modulates the frequency, rate or extent of cytokine production involved in inflammatory response.
Identifier: GO:1900015
Parent terms: is a regulation of cytokine production
Regulates: regulates cytokine production involved in inflammatory response
Child terms with annotated genes: negative regulation of cytokine production involved in inflammatory response (12); positive regulation of cytokine production involved in inflammatory response (14)
Aspect: biological process
Evidence codes: IEA electronic annotation; ISS sequence or structural similarity

Genes annotated directly (3):
- ALOX5 (arachidonate 5-lipoxygenase): involved in, IEA
- LEP (leptin): involved in, IEA; ISS
- NOS2 (nitric oxide synthase 2): involved in, ISS

Further genes annotated to more specific terms (26):
MACIR, IL17RE, ABCD2, CLEC7A, HIF1A, TLR3, IL17REL, STAT3, MIR324, IL6, CARD9, NOD2, ADCY7, CHRNA7, APPL2, HMOX1, TICAM1, RELA, TLR6, APOD, PYCARD, ZFP36, CD6, JAK2, ZC3H12A,
IL17RA
